Set: RERE-AS1
Species: Homo sapiens
Database: Enrichr library lncHUB lncRNA Co-Expression
Set type: genes whose expression correlates most with the named gene across public RNA-seq samples
Resource: https://amp.pharm.mssm.edu/lnchub/

Genes (100):
- ADAM20 (ADAM metallopeptidase domain 20)
- AGO3 (argonaute RISC catalytic component 3)
- ANKAR (ankyrin and armadillo repeat containing)
- ANKRD36 (ankyrin repeat domain 36)
- ANKRD36B (ankyrin repeat domain 36B)
- ANKRD61 (ankyrin repeat domain 61)
- ARID1B (AT-rich interaction domain 1B)
- ARL17A (ARF like GTPase 17A)
- ARL17B (ARF like GTPase 17B)
- ATAD2B (ATPase family AAA domain containing 2B)
- ATXN3 (ataxin 3)
- BAZ2B (bromodomain adjacent to zinc finger domain 2B)
- BIRC6 (baculoviral IAP repeat containing 6)
- BTBD18 (BTB domain containing 18)
- C11orf65 (chromosome 11 open reading frame 65)
- C6orf163 (chromosome 6 open reading frame 163)
- CATSPER2 (cation channel sperm associated 2)
- CCDC66 (coiled-coil domain containing 66)
- CD160 (CD160 molecule)
- EBLN2 (endogenous Bornavirus like nucleoprotein 2)
- ELK4 (ETS transcription factor ELK4)
- ETDC (embryonic testis differentiation homolog C)
- GCNT7 (glucosaminyl (N-acetyl) transferase family member 7)
- GJA9 (gap junction protein alpha 9)
- GPR18 (G protein-coupled receptor 18)
- GPR52 (G protein-coupled receptor 52)
- HELZ (helicase with zinc finger)
- HMBOX1 (homeobox containing 1)
- INO80D (INO80 complex subunit D)
- KMT2A (lysine methyltransferase 2A)
- KMT2C (lysine methyltransferase 2C)
- LCOR (ligand dependent nuclear receptor corepressor)
- LRRC37A (leucine rich repeat containing 37A)
- LRRC37A2 (leucine rich repeat containing 37 member A2)
- MBD5 (methyl-CpG binding domain protein 5)
- MDM4 (MDM4 regulator of p53)
- MYSM1 (Myb like, SWIRM and MPN domains 1)
- N4BP2L2 (NEDD4 binding protein 2 like 2)
- NKTR (natural killer cell triggering receptor)
- NOTCH2NLA (notch 2 N-terminal like A)
- NPIPB3 (nuclear pore complex interacting protein family member B3)
- NPIPB5 (nuclear pore complex interacting protein family member B5)
- NPIPB6 (nuclear pore complex interacting protein family member B6)
- NPIPB8 (nuclear pore complex interacting protein family member B8)
- NPIPB9 (nuclear pore complex interacting protein family member B9)
- OCLM
- OR1L6 (olfactory receptor family 1 subfamily L member 6)
- OR52B6 (olfactory receptor family 52 subfamily B member 6)
- PBOV1 (prostate and breast cancer overexpressed 1)
- PHC3 (polyhomeotic homolog 3)
- POU5F2 (POU domain class 5, transcription factor 2)
- PROX2 (prospero homeobox 2)
- PRSS48 (serine protease 48)
- RC3H1 (ring finger and CCCH-type domains 1)
- RGL4 (ral guanine nucleotide dissociation stimulator like 4)
- SHPRH (SNF2 histone linker PHD RING helicase)
- SMG1 (SMG1 nonsense mediated mRNA decay associated PI3K related kinase)
- SPATA31G1 (SPATA31 subfamily G member 1)
- SPDYE1 (speedy/RINGO cell cycle regulator family member E1)
- SPDYE16 (speedy/RINGO cell cycle regulator family member E16)
- SPDYE2 (speedy/RINGO cell cycle regulator family member E2)
- SPDYE21 (speedy/RINGO cell cycle regulator family member E21)
- SPDYE2B (speedy/RINGO cell cycle regulator family member E2B)
- SPDYE5 (speedy/RINGO cell cycle regulator family member E5)
- SPDYE6 (speedy/RINGO cell cycle regulator family member E6)
- SPDYE9 (speedy/RINGO cell cycle regulator family member E9)
- SPIN2A (spindlin family member 2A)
- SREK1 (splicing regulatory glutamic acid and lysine rich protein 1)
- TAS2R13 (taste 2 receptor member 13)
- TAS2R19 (taste 2 receptor member 19)
- TAS2R20 (taste 2 receptor member 20)
- TAS2R3 (taste 2 receptor member 3)
- TAS2R30 (taste 2 receptor member 30)
- TAS2R31 (taste 2 receptor member 31)
- TAS2R4 (taste 2 receptor member 4)
- TAS2R43 (taste 2 receptor member 43)
- TAS2R46 (taste 2 receptor member 46)
- TAS2R50 (taste 2 receptor member 50)
- TNRC6B (trinucleotide repeat containing adaptor 6B)
- TSSK4 (testis specific serine kinase 4)
- TYW5 (tRNA-yW synthesizing protein 5)
- UBN2 (ubinuclein 2)
- USF3 (upstream transcription factor family member 3)
- VPS13B (vacuolar protein sorting 13 homolog B)
- VPS13C (vacuolar protein sorting 13 homolog C)
- WDR27 (WD repeat domain 27)
- ZBTB20 (zinc finger and BTB domain containing 20)
- ZBTB37 (zinc finger and BTB domain containing 37)
- ZC3H6 (zinc finger CCCH-type containing 6)
- ZNF141 (zinc finger protein 141)
- ZNF26 (zinc finger protein 26)
- ZNF460 (zinc finger protein 460)
- ZNF587B (zinc finger protein 587B)
- ZNF717 (zinc finger protein 717)
- ZNF782 (zinc finger protein 782)
- ZNF808 (zinc finger protein 808)
- ZNF814 (zinc finger protein 814)
- ZNF852 (zinc finger protein 852)
- ZNF891 (zinc finger protein 891)
- ZNF91 (zinc finger protein 91)
